Organism: Drosophila melanogaster
Source: Gene Ontology annotations
Aspect: biological process
Evidence codes: IBA biological aspect of ancestor; IDA direct assay; IEA electronic annotation; TAS traceable author statement

Genes annotated directly (2):
- GluProRS (Glutamyl-prolyl-tRNA synthetase): involved in, IDA PMID:1756734; TAS PMID:26761199; IEA; IBA
- ProRS-m: involved in, TAS PMID:26761199; IEA; IBA

GO term: prolyl-tRNA aminoacylation
The process of coupling proline to prolyl-tRNA, catalyzed by prolyl-tRNA synthetase. The prolyl-tRNA synthetase is a class-II synthetase. The activated amino acid is transferred to the 3'-OH group of a methionine-accetping tRNA.
Identifier: GO:0006433
Parent terms: is a tRNA aminoacylation for protein translation
